Organism: Danio rerio
Source: Gene Ontology annotations
Aspect: biological process
Evidence codes: IBA biological aspect of ancestor; IEA electronic annotation; IMP mutant phenotype

Genes annotated directly (3):
- agrn (agrin): involved in, IEA
- chrna1: acts upstream of or within, IMP PMID:8293888
- smo: acts upstream of or within, IMP (part of smoothened signaling pathway) PMID:19464178

Genes annotated directly: involved in, IBA (7):
- dlg1a (discs large MAGUK scaffold protein 1a)
- dlg1b (discs large MAGUK scaffold protein 1b)
- dlg2 (discs large MAGUK scaffold protein 2)
- erbin (erbb2 interacting protein)
- lrrc7 (leucine rich repeat containing 7)
- magi2a (membrane associated guanylate kinase, WW and PDZ domain containing 2a)
- scrib (scribble planar cell polarity protein)

Further genes annotated to more specific terms (5):
dlg4b, gphna, gphnb, shisa7a, shisa7b

GO term: receptor clustering
The receptor metabolic process that results in grouping of a set of receptors at a cellular location, often to amplify the sensitivity of a signaling response.
Identifier: GO:0043113
Parent terms: is a protein localization to membrane
Child terms with annotated genes: neurotransmitter-gated ion channel clustering (5)
